# abolished protein localization to kinetochore during vegetative growth

Organism: Schizosaccharomyces pombe
Source: PomBase single-locus phenotype annotations

A cell phenotype observed in the vegetative growth phase of the life cycle in which the localization of a protein to the kinetochore of a chromosome is abolished.

Genes whose perturbation gives this phenotype (21):
- fta2 (CENP-P family protein Fta2): fta2-292 (amino_acid_mutation, Not assayed or wild type, microscopy) PMID:16855021
- bir1 (survivin Bir1): cut17-275 (amino_acid_mutation, Not assayed or wild type, microscopy) PMID:11554922
- bub3 (mitotic spindle checkpoint WD repeat protein Bub3): bub3-RA,KA (amino_acid_mutation, Not assayed or wild type, microscopy) PMID:27618268; bub3delta (deletion, microscopy) PMID:22521786
- cnp1 (centromere-specific histone H3 CENP-A): cnp1delta (deletion, microscopy) PMID:19758558; cnp1-1 (amino_acid_mutation, Not assayed or wild type, microscopy) PMID:18362178; cnp1-1 (amino_acid_mutation, Not assayed or wild type, microscopy) PMID:19758558
- dad2 (DASH complex subunit Dad2): dad2delta (deletion, microscopy) PMID:16079914; dad2delta (deletion, microscopy) PMID:17352737
- csi1 (protein Csi1): csi1-2LP (amino_acid_mutation, Not assayed or wild type, Chromatin immunoprecipitation experiment) PMID:23166349
- sos7 (protein sos7): sos7-delta7 (partial_amino_acid_deletion, Not assayed or wild type, microscopy) PMID:22711988; sos7-178 (amino_acid_mutation, Not assayed or wild type, microscopy) PMID:22711988
- mis18 (kinetochore protein Mis18): mis18-ts (unknown, Not assayed or wild type, microscopy) PMID:24774534; mis18-262 (amino_acid_mutation, Not assayed or wild type, microscopy) PMID:15369671
- dad1 (DASH complex subunit Dad1): dad1delta (deletion, microscopy) PMID:16079914
- mde4 (microtubule-site clamp monopolin complex subunit Mde4): mde4delta (deletion, microscopy) PMID:19523829
- cdc2 (cyclin-dependent protein kinase Cdk1/Cdc2): cdc2-as (amino_acid_mutation, Not assayed or wild type, microscopy) PMID:22065639
- ask1 (DASH complex subunit Ask1): ask1delta (deletion, microscopy) PMID:16079914
- mis17 (kinetochore protein Mis17): mis17-362 (amino_acid_mutation, Not assayed or wild type, microscopy) PMID:15369671
- mis6 (centromere connector protein mis6): mis6-302 (amino_acid_mutation, Not assayed or wild type, microscopy) PMID:22065639; mis6-302 (amino_acid_mutation, Not assayed or wild type, microscopy) PMID:18362178; mis6-302 (amino_acid_mutation, Not assayed or wild type, microscopy) PMID:16079915
- mis13 (MIS12/MIND complex Mis13/Dsn1): mis13-1 (unknown, Not assayed or wild type, microscopy) PMID:18362178
- mis4 (adherin Mis4): mis4-242 (amino_acid_mutation, Not assayed or wild type, microscopy) PMID:11554922
- mis16 (histone H4 chaperone, CENP-A recruiting complex CENP-A chaperone Mis16): mis16-ts (unknown, Not assayed or wild type, microscopy) PMID:24774534; mis16-53 (unknown, Not assayed or wild type, microscopy) PMID:15369671
- mis12 (MIS12/MIND complex Mis12): mis12-537 (amino_acid_mutation, Not assayed or wild type, microscopy) PMID:17442892; mis12-537 (amino_acid_mutation, Not assayed or wild type, microscopy) PMID:22711988; mis12-537 (amino_acid_mutation, Not assayed or wild type, microscopy) PMID:12773390
- spc7 (outer kinetochore KNL network protein, KNL-1 family member, blinkin, Spc7): spc7-9MA (amino_acid_mutation, Not assayed or wild type, microscopy) PMID:22521786; spc7-9TA (amino_acid_mutation, Not assayed or wild type, microscopy) PMID:22521786; spc7-23 (nucleotide_mutation, Not assayed or wild type, microscopy) PMID:22065639; 3 more
- mph1 (dual-specificity protein kinase Mph1): mph1delta (deletion, microscopy) PMID:22521786; mph1-kd (amino_acid_mutation, Not assayed or wild type, microscopy) PMID:22521786
- mal2 (kinetochore protein mal2): mal2-1 (amino_acid_mutation, Not assayed or wild type, microscopy) PMID:16855021; mal2-1 (amino_acid_mutation, Not assayed or wild type, microscopy) PMID:16079915

Further genes annotated to more specific terms (3):
ark1, mad1, bub1

Identifier: FYPO:0001269
Synonyms: abolished protein localisation to kinetochore during vegetative growth; protein localization to kinetochore abolished during vegetative growth
Parent terms: is a decreased protein localization to kinetochore during vegetative growth
Child terms with annotated genes: abolished protein localization to kinetochore during mitotic spindle assembly checkpoint signaling (5)
